Organism: Homo sapiens
Source: Enrichr library Rummagene signatures
Set type: gene sets mined from supplementary tables of open-access papers
Resource: https://rummagene.com/

Labelled up (180):
ABCC4, ADIPOR1, ALOX12, ANK1, ANXA4, APOBEC3B, APOBEC3D, APOBEC3F, APOBEC3G, APOBEC3H, AQP9, ARHGEF12, ARHGEF37, ASF1B, ASPM, ATP6V1D, AURKA, B4GALT5, BBOF1, BLVRB, CCNB2, CCR1, CDC34, CDK5, CLEC1B,
CTNNAL1, CTSL, CTSV, DLGAP5, DRAM1, DSE, E2F2, EGF, EIF2AK1, EMC3, ENDOD1, EPHB2, EPSTI1, ETFA, FAH, FAR2, FAXDC2, FBXO6, FBXO7, FCER1G, FHL2, FKBP1B, FNBP1L, GABARAPL2, GAS2L1,
GATA1, GLRX5, GMPR, GP1BA, GRB10, HEMGN, HMBS, IDH1, IFI27, IFI27L1, IFI27L2, IFI35, IFI44, IFI44L, IFIT1, IFIT1B, IFIT3, IFITM2, IFITM3, IFNGR2, IGF2BP2, IL10RB, IL1R2, IRF7, ITGA2B,
KANK2, KLF1, LCN2, LGALSL, LHFPL2, LMNB1, LXN, LYL1, MAP2K3, MELK, MGLL, MITF, MKI67, MPP1, MRPS18C, MS4A4A, MS4A4E, MT1X, MT2A, MTHFD2, MX1, MX2, MYL9, MYO10, NCF4,
NDUFAF1, NDUFB3, NEXN, NMI, NREP, OAS3, OASL, OSBP2, PARP9, PARVB, PCSK6, PCTP, PDCD10, PDLIM7, PI4K2B, PIGB, PLSCR1, POLR2E, PRDX1, PRDX3, PROS1, RAB1A, RAB1B, RAB1C, RAB32,
RAPH1, RHCE, RHD, RHOU, RNASE1, RSAD2, RSPH9, SAP30, SEC14L1, SERPING1, SIGLEC1, SIGLEC24P, SIGLECL1, SLC14A1, SLC25A37, SLC25A39, SLC48A1, SLC6A8, SPATS2L, SPTB, SPX, SQLE, SRA1, SRI, STOM,
STRADB, TAL1, TANGO2, TAX1BP3, TESC, TFDP1, TFDP3, TGFB1I1, TGM2, TJP2, TM9SF1, TMCC2, TMEM200A, TMEM40, TNS1, TPM1, TRIM25, UBE2L6, VSIG4, VWA5A, WBP2, WIPI1, XAF1, XK, YBX3,
YIPF3, YIPF6, YWHAG, YWHAH, ZDHHC16

Gene list: PMC9880519-PUL2-13-e12191-s002.xlsx-PBMCs-COVID-19-PAH-up-PBMC
Study: PMC9880519
